Organism: Homo sapiens
Source: DSigDB
Evidence: approved drug, PubChem bioassay activity

Targets (5):
- ITGA4 (integrin subunit alpha 4)
- ESR1 (estrogen receptor 1): Potency 5.0738 uM
- MAOA (monoamine oxidase A)
- MAOB (monoamine oxidase B)
- CYP1A2 (cytochrome P450 family 1 subfamily A member 2)

Compound: isocarboxazid
